# positive regulation of synapse maturation

Organism: Mus musculus
Source: Gene Ontology annotations
Aspect: biological process
Evidence codes: IDA direct assay; IMP mutant phenotype; ISO sequence orthology; ISS sequence or structural similarity

Any process that increases the extent of synapse maturation, the process that organizes a synapse so that it attains its fully functional state.

Genes annotated directly (8):
- Anapc2 (anaphase promoting complex subunit 2): involved in, IDA PMID:19900895
- Camk2b (calcium/calmodulin-dependent protein kinase II, beta): involved in, ISS; ISO
- Cdc20 (cell division cycle 20): involved in, IDA PMID:19900895
- Dab2ip (disabled 2 interacting protein): involved in, IMP PMID:23326475
- Neurl1a (neuralized E3 ubiquitin protein ligase 1A): involved in, IDA PMID:22153079
- Neurod2 (neurogenic differentiation 2): involved in, IMP PMID:16504944
- Nrxn1 (neurexin I): acts upstream of or within, IDA PMID:19567877
- Reln (reelin): involved in, IDA (occurs in hippocampal neuron) PMID:17229826; IMP PMID:17229826

Identifier: GO:0090129
Parent terms: is a positive regulation of developmental process; is a positive regulation of cellular component organization; is a regulation of synapse maturation
Regulates: positively regulates synapse maturation
